GO term: serotonin uptake
Species: Xenopus tropicalis
Database: Gene Ontology annotations
Description: The directed movement of serotonin into a cell, typically presynaptic neurons or glial cells. Serotonin (5-hydroxytryptamine) is a monoamine neurotransmitter occurring in the peripheral and central nervous systems.
Identifier: GO:0051610
Synonyms: 5-HT uptake; 5-hydroxytryptamine uptake; 5HT uptake; serotonin import
Parent terms: is a organic hydroxy compound transport; is a nitrogen compound transport; is a neurotransmitter reuptake
Aspect: biological process
Evidence codes: IBA biological aspect of ancestor

Genes annotated directly (2):
- lyl1 (lymphoblastic leukemia associated hematopoiesis regulator 1): involved in, IBA
- slc6a4 (solute carrier family 6 (neurotransmitter transporter), member 4): involved in, IBA
